# GOMF_IGG_BINDING

Organism: Mus musculus
Source: MSigDB 2026.2.Mm, GO molecular function

IgG binding

Members (11):
C1qa, C1qb, C1qc, Fcer1g, Fcgr1, Fcgr2b, Fcgr3, Fcgrt, Pip, Sval2, Umod

Exact source: GO:0019864
